# L3MBTL1 (L3MBTL histone methyl-lysine binding protein 1)

Organism: Homo sapiens
Source: ChEA3 tissue library, retina
Content: genes co-expressed with the factor in samples of this tissue

Co-expressed genes (300):
ARMCX4 ZNF224 LINC02210 NPIPA1 FAM227A PARP6 DZANK1 ZNF334 GSDMB ARL10 TM2D3 HEMK1 PAK1 ZNF382 LY6G5B STARD9 ZNF419 ZNF785 NSUN5P1 ZNF439 RPAIN HEMK2 AC024560.3 TTLL9 SETD4
NCBP3 PLCXD1 LMBR1L HERC2P9 CACNA1E TVP23A RSRP1 ZNF558 ZNF814 DRAXIN ZNF585A EGFL8 ZNF286B CES4A HUNK ZNF840P FAR2P2 ZNF431 ZNF285 ZNF8 ZC3H8 FAM238B DISP2 OSGEP FRMD7
ARPIN RRP7BP ZNF605 MTCO3P43 ZNF154 POLR1HASP CARD8 DRC8 RYR3 MED28 CSAD ZNF83 CERS5 ZNF397 PRR3 ZNF529 AP000347.2 SLC6A4 ZNF767P HPX ARK2C TACC2 CHRNA7 NEXMIF ANGPT4
C2orf80 ZNF765 KCNK10 IFT20 ZNF546 GFOD2 ZNF793 DET1 KRABD5 SCN11A DPY19L3 DPF2 NCALD SEPTIN7P2 ZNF559 ZNF528 IKZF4 ZNF37BP MYO15A LUC7L ZNF445 GALNT8 ABCD4 RUFY2 INTS3
POGZ RRN3P1 SCN3B CHRM5 ASXL3 NCAN TUBGCP4 CACNA1A SCHIP1 WASH5P FSD2 CBLN2 ZNF542P RIPOR2 LRRC74BNL GTF2IRD2 GPR173 ELMOD3 RABL2B SBK1 KIAA1755 PDE10A ONECUT3 FHDC1 IQCN
CYP4F35P ZNF333 PDE1B ST8SIA5 ZNF493 CSMD2 AVIL USP4 BACH2 ADCY10P1 NXF4 PIK3C2B CELF5 MSL1 GOLGA8J SEC61A2 ZNF649 ZNF587 ZNF100 ZNF548 ZCCHC18 ZNF549 MSANTD2 SLC1A6 GDPD2
NBPF1 ZNF226 CEP43 SRRM4 ZBTB8B GPR137C PPP1R1A LRRC28 MTCL2 NXF2 TBCK SEMA6A ZNF234 ZNF891 CDK5RAP3 CSPG4P12 ZNF133 CLK3 RP11-111M22.2 RBM5 ZDHHC15 ARSDP1 PRPF3 NOVA2 USP32P2
FBN3 DACT3 USP41P HERC2P2 ZNF135 DNAAF9 SEPTIN3 ALG9 ZNF726 KLF8 HINFP CCDC180 RABL2A ENTPD1 GSTM2 LRCH3 LLNLF-187D8.1 MTND5P1 AR MTERF4 ZNF430 S100PBP HYDIN2 ATAT1 ZNF766
PCDH19 ZNF667 CBFA2T2 CTD-2554C21.2 GATAD1 ANKDD1A C15orf40 CALCOCO1 WDR72 ZNF599 SKIDA1 SPACA6 ST8SIA2 CGN ERVK3-1 PIK3C3 GOLGA2P5 RP11-437B10.1 EPHB1 EP400P1 KCTD19 GANC SYT5 YPEL1 TMEM121B
MPHOSPH8 ZNF583 C2orf92 PTGES3L PKNOX1 C17orf75 ZNF225 MTND2P40 EPC1 ABCB4 ZNF826P RNPC3 ZNF663P FGF13 RSPRY1 NAIP RAB2B DNASE1 ZNF776 SOCS7 DDHD1 ZNF266 EFHC1 CECR2 ZNF506
DRP2 ZBTB8A ZNF280D AS3MT CRIPAK ZNF789 CEP95 ZSCAN30 XKR4 PPIP5K2 DNMT3B ZNF471 SEZ6L NTRK3 ZNF713 KIN SCD5 ZNF641 TPTEP1 FIRRM ZNF85 CDH20 SIMC1 POU2F2 ZCCHC12
RALGPS1 DSCAM MTND3P10 ZNHIT3 STAG3 SLC4A8 LINS1 MITD1 KEL DCAF5 PEAK1 ZMAT1 DTWD1 TAB3P1 GRIN3A NXF2B OCM ZNF813 UPF3A TRIM52 ZSWIM5 PLEKHA1 TPM3P9 SHISA7 ZNF521
